Organism: Mus musculus
Source: miEAA, NPInter mature

microRNAs (5):
- mmu-miR-142a-3p
- mmu-miR-351-5p
- mmu-miR-382-5p
- mmu-miR-6367
- mmu-miR-6394

microRNA set: NONMMUG020651
